Relations of Homo sapiens CRACR2A in curated interaction databases, through Pathway Commons

CRACR2A interacts with ANKRD29 (IntAct/BioGRID) [PMID 32296183]; ARMC3 (IntAct/BioGRID) [PMID 30021884]; ASB3 (IntAct/BioGRID) [PMID 32296183]; ATG16L1 (BioGRID) [PMID 37689310]; ATN1 (IntAct/BioGRID) [PMID 16713569]; BTNL9 (BioGRID) [PMID 33961781]; CCHCR1 (IntAct/BioGRID) [PMID 32296183]; CD274 (BioGRID) [PMID 33961781]; CDC23 (IntAct/BioGRID) [PMID 25416956]; CERS6 (BioGRID) [PMID 33961781]; CLUAP1 (IntAct/BioGRID) [PMID 26186194, 28514442, 33961781]; DDIT3 (IntAct/BioGRID) [PMID 32296183]; DMWD (IntAct) [PMID 32814053]; DUSP15 (BioGRID) [PMID 33961781]; EIF1AX (BioGRID) [PMID 26186194]; FAM156A (IntAct/BioGRID) [PMID 32296183]; FAM156B (IntAct/BioGRID) [PMID 32296183]; FAM86C1P (IntAct/BioGRID) [PMID 32296183]; FFAR1 (BioGRID) [PMID 33961781]; FKBP6 (IntAct/BioGRID) [PMID 32296183]; GIGYF1 (IntAct/BioGRID) [PMID 32296183]; GOLGA2 (IntAct/BioGRID) [PMID 32296183]; GPR45 (BioGRID) [PMID 33961781]; HTT (IntAct) [PMID 32814053]; IZUMO1 (IntAct/BioGRID) [PMID 28514442, 33961781].
CRACR2A interacts with KLF11 (IntAct) [PMID 32814053]; KRT31 (IntAct/BioGRID) [PMID 32296183]; KRT75 (IntAct/BioGRID) [PMID 32296183]; KRTAP13-1 (BioGRID) [PMID 32296183]; KRTAP19-5 (IntAct/BioGRID) [PMID 32296183]; LAMTOR1 (BioGRID) [PMID 34079125]; LHFPL4 (BioGRID) [PMID 33961781]; LRIF1 (IntAct/BioGRID) [PMID 32296183]; MCPH1 (IntAct/BioGRID) [PMID 26186194, 28514442, 33961781]; MDFI (IntAct/BioGRID) [PMID 32296183]; MID2 (IntAct/BioGRID) [PMID 32296183]; MKRN3 (IntAct/BioGRID) [PMID 25416956]; NOTCH2NLA (IntAct/BioGRID) [PMID 25416956]; OIP5 (IntAct/BioGRID) [PMID 32296183]; OPALIN (BioGRID) [PMID 33961781]; ORAI1 (IntAct) [PMID 20418871]; ORAI2 (IntAct) [PMID 20418871]; ORAI3 (IntAct) [PMID 20418871]; PIGH (BioGRID) [PMID 33961781]; PLS1 (IntAct/BioGRID) [PMID 28514442]; PNMA5 (IntAct/BioGRID) [PMID 32296183]; POLR1C (IntAct/BioGRID) [PMID 32296183]; RAB11A (BioGRID) [PMID 34079125, 37232246]; RAB25 (BioGRID) [PMID 37232246]; RAB3B (BioGRID) [PMID 34079125].
CRACR2A interacts with RBAK (IntAct/BioGRID) [PMID 32296183]; RORB (IntAct/BioGRID) [PMID 32296183]; SCGN (BioGRID) [PMID 33961781]; SLAIN1 (IntAct/BioGRID) [PMID 32296183]; SORBS3 (IntAct/BioGRID) [PMID 32296183]; SPRED1 (IntAct) [PMID 32814053]; STIM1 (IntAct) [PMID 20418871]; SYNGR1 (BioGRID) [PMID 33961781]; TLE5 (IntAct/BioGRID) [PMID 25416956, 31515488, 32296183]; TRAF1 (IntAct/BioGRID) [PMID 32296183]; TRIM29 (IntAct/BioGRID) [PMID 16189514]; USP2 (IntAct/BioGRID) [PMID 32296183]; ZC2HC1C (IntAct/BioGRID) [PMID 32296183]; ZNF20 (IntAct/BioGRID) [PMID 32296183]; ZNF655 (IntAct/BioGRID) [PMID 32296183].